Set: TRIM16L
Species: Homo sapiens
Database: Enrichr library BioPlex 2017
Set type: proteins that physically interact with the named protein or belong to its complex
Resource: http://bioplex.hms.harvard.edu/

Genes (10):
- CCDC22 (CCC complex scaffolding subunit CCDC22)
- COMMD2 (COMM domain containing 2)
- CD46 (CD46 molecule)
- DNAJB5 (DnaJ heat shock protein family (Hsp40) member B5)
- ABHD17B (abhydrolase domain containing 17B, depalmitoylase)
- TRIM16 (tripartite motif containing 16)
- COMMD3 (COMM domain containing 3)
- SFXN3 (sideroflexin 3)
- COMMD1 (copper metabolism domain containing 1)
- HSPA8 (heat shock protein family A (Hsp70) member 8)
